GO term: endonucleolytic cleavage of tricistronic rRNA transcript (SSU-rRNA, 5.8S rRNA, LSU-rRNA)
Species: Mus musculus
Database: Gene Ontology annotations
Description: Endonucleolytic cleavage of a pre-rRNA molecule originally produced as a tricistronic rRNA transcript that contains the Small SubUnit (SSU) rRNA, the 5.8S rRNA, and the Large SubUnit (LSU) rRNA, in that order, from 5' to 3' along the primary transcript. Primary ribosomal RNA transcripts with three genes, in this order, are produced in the nuclei of many eukaryotic species, including S. cerevisiae.
Identifier: GO:0000479
Parent terms: is a rRNA processing
Child terms with annotated genes: endonucleolytic cleavage in ITS1 to separate SSU-rRNA from 5.8S rRNA and LSU-rRNA from tricistronic rRNA transcript (SSU-rRNA, 5.8S rRNA, LSU-rRNA) (9); cleavage in ITS2 between 5.8S rRNA and LSU-rRNA of tricistronic rRNA transcript (SSU-rRNA, 5.8S rRNA, LSU-rRNA) (4); endonucleolytic cleavage to generate mature 3'-end of SSU-rRNA from (SSU-rRNA, 5.8S rRNA, LSU-rRNA) (1); endonucleolytic cleavage to generate mature 5'-end of SSU-rRNA from (SSU-rRNA, 5.8S rRNA, LSU-rRNA) (5); endonucleolytic cleavage in 5'-ETS of tricistronic rRNA transcript (SSU-rRNA, 5.8S rRNA, LSU-rRNA) (9)
Aspect: biological process
Evidence codes: IBA biological aspect of ancestor; IEA electronic annotation; ISO sequence orthology; ISS sequence or structural similarity

Genes annotated directly (2):
- Tsr1 (TSR1 20S rRNA accumulation): involved in, IBA
- Sde2 (SDE2 telomere maintenance homolog (S. pombe)): involved in, ISS; IEA; ISO

Further genes annotated to more specific terms (19):
- Rcl1 (RNA terminal phosphate cyclase-like 1)
- Fcf1 (FCF1 rRNA processing protein)
- Rpp40 (ribonuclease P 40 subunit)
- Nol9 (nucleolar protein 9)
- Rpl37 (ribosomal protein L37)
- Kri1 (KRI1 homolog)
- Abt1 (activator of basal transcription 1)
- Nop9 (NOP9 nucleolar protein)
- Utp20 (UTP20 small subunit processome component)
- Pdcd11 (programmed cell death 11)
- Rrs1 (ribosome biogenesis regulator 1)
- Utp18 (UTP18 small subunit processome component)
- Utp23 (UTP23 small subunit processome component)
- Rrp9 (ribosomal RNA processing 9, U3 small nucleolar RNA binding protein)
- Tbl3 (transducin (beta)-like 3)
- Rps21 (ribosomal protein S21)
- Npm1 (nucleophosmin 1)
- Noc4l (NOC4 like)
- Bop1 (block of proliferation 1)
